Organism: Homo sapiens
Source: Enrichr library Rummagene signatures
Set type: gene sets mined from supplementary tables of open-access papers
Resource: https://rummagene.com/

Labelled up (912):
EIF6, ATP5MC1, GAS7, CCNDBP1, USP17L3, TMEM62, CRYM, LEMD1, DNM3, LIMD2, FCGR1A, DTL, TAS2R36, CADM1, MTMR9, SESN3, CTAGE8, MTRF1, ZSCAN30, DNAJC25, TBXAS1, PPIE, MXD1, MYH2, PIK3R5,
EPB41L4A, USP17L21, ACBD3, ABCA12, AGPS, CD68, PLEKHB2, FCRL3, PPWD1, RAB40AL, LPP, BUD23, ITPRIPL2, ZFP91, GSK3B, HPS3, DOCK7, USP17L24, TIMM23, SLC12A2, DDX11, DDX12P, PIGA, LAP3, BUD13,
SDCBP2, DUS4L, SYAP1, NR6A1, CCN2, ZNF566, ZNF18, ANKRD44, RAB2A, DHRS4L2, USP17L19, MTPN, TYW5, FCGR2C, MALRD1, CP, LRRC37A2, SVIL, TSNAX, DCST1, TXNRD1, LIF, TAF15, SMUG1, MACC1,
COG7, THBD, NR2F2, ZNF841, TMEM116, UBXN10, APOBEC3G, APOBEC3B, ARL6IP6, USP17L22, TRAPPC8, HOXB3, RNF7, GNB5, MYO9A, HAUS2, MVP, STXBP5, TMEM11, MZT2A, PHF21A, CASP1, IQSEC3, GNPDA2, USP17L2,
MDGA1, PPP4R1, FBXL16, SENP5, PLEKHG1, GALNT7, NFATC3, SNX20, ZGRF1, CHD4, RNF139, STX6, FAM151A, NUTM2F, HIKESHI, BLNK, LIPA, ERBIN, TENT5A, DPH5, SH3RF3, PPA2, PLEKHA7, RHOBTB2, CSF1R,
USP17L7, AP1AR, CDH11, TMCO6, DTNBP1, USP17L18, TNKS2, USP17L13, FKBP14, EXOSC10, EXOC7, PEX1, TAS2R60, GASK1B, APOBEC3D, SLC44A3, MAZ, C1QTNF3, ACKR5, DDX11L8, HAS2, LGALS3, DHRS4L1, PRKRA, TMOD4,
KLRD1, MIA2, BLOC1S2, HEBP1, SELL, USP17L25, GAB4, RERE, ZGPAT, TBC1D8, RAB40B, SMCHD1, NREP, CNOT10, RCHY1, ZNF451, PCBP1, ARHGAP42, DFFA, PAGR1, ABCE1, CDK8, SYT1, SOX21, PRB1,
SPOPL, SETD1B, RNPEP, AK2, GYPE, CALB2, SRSF10, STX18, BNC2, HINT1, PSMA3, PHF14, ANAPC10, NKTR, PFN2, SLA2, ZNF836, TMEM41B, ZFPM2, TSHZ3, OTULIN, HOXA4, EXOC5, APOBEC3H, TRAF3IP2,
AKAP13, SLC30A4, SERINC4, SV2C, METTL9, FGF14, MPDU1, NR2C2, PRH1, IER5L, USP30, ZNFX1, PACRGL, PARG, ATP13A3, GJA5, ARHGAP44, SKA2, CD164, ANKH, KLHL6, ARHGAP26, ST7, PIN1, DISC1,
MICOS10-NBL1, VAMP7, HMGN3, KLRC4-KLRK1, LRRC37A, USP17L29, LHFPL6, SEMA6A, DGUOK, ZNF267, STAG3, USP17L5, ITGA6, SNAP23, ZBTB47, SRSF1, CYP3A5, VIM, DLGAP1, JAM2, FAM135A, XIAP, HIF1A, PRB4, ASB13,
TRIM37, LRRC8C, JAZF1, ENC1, WARS2, ZNF275, BABAM2, GHRL, FZD10, AMACR, CLDN14, RIPOR1, HELLS, DR1, SLC2A1, RBM38, LRRC37B, TMPRSS11D, RFX5, WDR24, HOXA3, NTM, MSTO1, NBL1, TSPAN5,
COL5A2, MFSD12, IWS1, PBX4, PBX2, SAP30L, DNAH9, TNFAIP3, HOXB4, EPHA1, GNRHR, PTPRG, PSMD1, MRPS30, IFITM2, AEBP2, LMOD1, C1QBP, DHRS4, CTAGE1, GNB4, USP17L10, PRKAG3, ATF2, GNG5B,
PPFIBP1, ZYX, MAMDC2, SNX17, HTR2B, GYPA, GALNT4, USP17L27, FSIP2, TMOD3, CLHC1, IFITM3, ALDH1A2, LBX2, H2BC18, RFPL1, INCA1, RC3H2, TAS2R46, RFX3, SLC16A1, SIPA1L1, HEATR5A, ENO1, FSIP1,
ACOT11, NUP50, NUTM2E, SPRYD7, MAP3K9, NABP1, RHOQ, DNAJC25-GNG10, ALG8, EBF1, MYLK, CFL2, INO80D, NR2F1, GNG5, LSG1, RAD1, IPO7, MAGI2, FCGR2B, GABPB1, ITGA4, USP17L4, KCTD21, LARP7,
LATS1, NOP56, TFPI, TMEM233, USP17L11, OTUB1, ABHD16A, DAAM2, LEPR, APLP2, ZNF263, TBC1D22A, SMAD1, SPON1, HAPSTR1, NGRN, TAS2R41, MAPKAPK5, CIAO2B, ZNF280D, TTC12, SLC25A18, SHPRH, CD109, TM4SF19,
LMF1, UBE2L3, AKT3, STEAP1, PPP2R2A, SCOC, PDLIM3, ACACA, HYPK, PPP2R5C, LRP8, GMEB2, HOXB6, COX7A2, USP17L28, CRIP2, SERF2, FNTB, NARS2, CCDC180, USP17L26, MIA, RO60, FCGR1BP, ZNF407,
SLC39A13, SCFD1, CCDC157, CCM2, IFNAR2, GALNT18, FAM111A, BLOC1S5, CCDC13, FLVCR1, NUTM2B, PLK1, GALNT3, LMAN2L, TMEM218, FBXL13, PANX1, FIS1, DLEU7, CFTR, AHR, FAS, PVRIG, EGFLAM, INTS9,
TIMM23B, ASH2L, BSCL2, RTCA, POLR2M, IL16, SIKE1, WDR81, GATAD1, COL6A2, UST, TTN, MYO5C, SAT1, CNBD1, NUBPL, SLC6A17, AKR1C1, LY6E, MAP3K4, SH3GLB1, USP17L8, THOC7, EP300, HDAC2,
KLF7, TWSG1, DENND3, PRKCH, STARD4, TAS2R45, TAF1, NFIA, IL6ST, GOLM2, ASAP1, PTK7, SSH2, OGFOD3, VPS33B, PTPRK, IKZF3, LSS, GYPB, SLC38A6, MYO1G, LSM1, PMP22, PDIA5, TUBA1B,
NDUFA2, WDR11, MEAF6, TAS2R50, ATG12, CDKN2A, PET100, LARP6, VCAN, AKR1C3, CERKL, BIRC8, TRIM39, ST3GAL5, TAS2R33, FAM13A, AFAP1, NKAPD1, SASH3, PTPRM, USP17L17, BAZ1A, TIMM8B, AVL9, RAB5IF,
CTTNBP2NL, OR2A42, TRNAU1AP, VPS13C, THBS3, TAS2R19, LDHA, RAB18, UVRAG, BTG1, SYNCRIP, DMXL2, ENTPD1, CAST, SERAC1, TFIP11, RABL2B, HNRNPUL2, CREB1, RAB4B, MDM2, SKAP1, WDFY3, GCSH, TMPRSS11A,
ARFRP1, TMEM132A, CD27, FOXK2, MRPL30, RPAIN, JPT1, BCL10, PGM5, BAG4, ERO1A, DYNC1LI2, ITGB3BP, GK5, OR2A1, MYO1H, IQUB, FBH1, KIAA1614, GCC2, ESRRB, CBY1, MMADHC, HAUS1, TMEM161B,
APOBEC3F, TNR, C1RL, CCRL2, PITPNB, BBS4, RFPL4A, DPM1, MYH4, DGKA, CHURC1-FNTB, ARHGEF5, CNOT2, EIF4G2, SH3PXD2A, IFT43, ERAP1, SLC47A2, RPH3AL, RUMY1, BSN, CDC27, MKLN1, FKBP1A, ZC3H12A,
SEPTIN11, RFPL2, MAP3K2, TSPAN4, NDUFAF5, CDR2, COLEC12, SLC7A8, FCGR2A, MYH8, FAM241A, RSF1, OTOA, CSF2RA, PRKACB, FKBP1C, TAS2R20, CTAGE6, PCED1B, VCL, COG5, COLEC11, TAF1L, SAE1, LRRC37A3,
MSL1, SOX15, NOP14, PCF11, EDIL3, CDH13, TMX2, ZSWIM8, OSGEPL1, DEXI, MRPS14, ZEB2, CTAGE4, GALNT10, SUGCT, TAS2R13, MMP2, RAPGEF3, MOV10, DYNLT2B, USP17L1, HAND2, PDPK1, SEC31A, STAMBPL1,
ARHGAP23, PATZ1, PTPRD, BRD3, TAS2R31, TUBA4A, WT1, CFAP100, RASAL2, LAMTOR3, RNASEH1, NUTM2G, SLC9A7, USP17L15, ACTN1, CCNB2, GAB2, NUP88, INTS7, HOXA10, ALDH1A3, CCDC59, ITPA, GNPNAT1, PIP5K1B,
BACH1, NQO1, RNF32, PPFIA1, USP17L30, PDE5A, IDO1, MZT2B, UBE2L5, PDPK2P, SRGN, ERICH1, MYCBP, SUCLG2, SLC15A3, KPNA3, ZSCAN12, TAS2R43, RASGRF2, ANKFY1, SSPN, CDKN2B, PRKAB1, FCRL5, GPRC5D,
TGFB2, TFB1M, CLEC2D, LAMA2, SCNM1, DZIP1, MSRB3, ACAT1, IL2RA, USP17L6P, POU2F2, PDK1, GLE1, KIF1C, ECD, FBXL19, TSN, NEXN, ITPR2, MUC20, TAS2R30, MOSMO, CCDC60, ATP2B4, SLC14A2,
USP17L20, HSPBP1, RPL30, GPATCH2L, COX7A2P2, SPAG16, LIMS1, POT1, MEF2C, USP8, ENDOU, PCGF1, PIP4P2, ANKRD34C, RBM15, USP24, TMEM191C, MYH1, DPY19L4, MKKS, DLGAP4, HS3ST3B1, CSNK1A1, SP2, RUNX1,
MAPRE2, ADAMTS9, MYL9, TPRG1, ERICH6, LYN, AKR1C4, CYBA, CUL5, CHD9, RABL2A, LINC02210-CRHR1, LCMT1, LIMD1, DMAC2L, KCNMB3, PPP1R21, IGSF6, HEPHL1, WWC2, PFDN1, PTPRE, TMEM44, THBS4, LDLRAD3,
SLC3A2, BNIP3L, MICOS10, POC1B-GALNT4, CMPK1, HTR2A, FASTKD3, TRAM2, STK4, HS2ST1, GGCT, TM4SF1, UBE2Z, ZNF513, SNRPB2, PIK3R3, FMNL1, ARHGDIA, USP17L12, WDR86, GPX2, GAREM1, TIAM2, CTAGE15, RAB40A,
MINDY2, RIPK2, SPON2, ARL5B, MNT, RPP14, LPCAT2, OSMR, YIPF1, THADA, PRR29, PRB2, YAP1, PDSS1, EDNRA, HECW2, TMEM191B, ABCG1, TAS2R14, CTAGE9, PSPC1, RAB37, LOXL1, ITGA1, POC1B,
NUTM2D, EIF4ENIF1, ANKRD28, SBSPON, SDF2, RARA, FOXC2, ACTA2, GNG3, ADAM9, LOXL2, ENY2, ALX3, EPS15, THSD7A, ACSL5, PSMG1, ZBTB1, METTL25, DCPS, ADNP, LIPI, SERPINH1, ARHGEF33, GORAB,
VCPKMT, AKR1C2, TAFA5, SACK1C, CNTF, SLC47A1, PDGFRB, IQGAP2, MCPH1, XAF1, FOXD3, RASSF3, LYZ, ANXA2R, ASCC3, PRB3, NPNT, LPIN2, PRICKLE1, PRH2, MYH11, E2F3, RAB11FIP2, TMPRSS11F, ILF2,
BCAN, ITGB1, PHKA2, RUMY2, BDNF, FARP1, CHD2, CRIM1, PAX8, HOXD3, FNTA, UBR4, NPSR1, MYH13, CERS6, GFOD2, POLE4, RUMY3, PXT1, LRBA, UBFD1, CNN3, P2RX7, RUMY4, HOXA2,
ATP2B1, EEF1E1, FHL2, RAB27B, HYOU1, RNASEH2B, JMJD1C, RFPL4AL1, AP5M1, PCP2, MED15, UBTF, CCR5, GDE1, IKBKB, CRHR1, ANKRD6, HOXB2, ST3GAL1, RFPL3, POPDC3, MED14, BID, BRI3BP, SCN8A,
SNAPIN, NSUN2, ZEB1, ADAMTS17, MARVELD1, WNT2, TEKTIP1, VEGFC, STEAP1B, NUTM2A, CYP11A1, KLRK1

Gene list: PMC9679386-mmc4.xlsx-up A Vs b-Unnamed 19
Study: PMC9679386
